GO term: regulatory ncRNA-mediated gene silencing
Species: Dictyostelium discoideum
Database: Gene Ontology annotations
Description: A process in which an regulatory non-coding RNA molecule reduces expression of target genes. This can occur pre-transcriptionally by assembly of heterochromatin and prevention of transcription or co- or post-transcriptionally by targeting RNAs for degradation or by interfering with splicing or translation. This process starts once the inhibitory RNA molecule has been transcribed, and includes processing of the RNA such as cleavage, modifications, transport from the nucleus to the cytoplasm, loading onto the RISC complex, and the effect on transcription or translation.
Identifier: GO:0031047
Synonyms: RNA-dependent gene silencing
Parent terms: is a negative regulation of gene expression
Child terms with annotated genes: regulatory ncRNA-mediated heterochromatin formation (6); regulatory ncRNA-mediated post-transcriptional gene silencing (9); regulatory ncRNA processing (10)
Aspect: biological process
Evidence codes: IBA biological aspect of ancestor; IEA electronic annotation

Genes annotated directly (3):
- DDB_G0277375 (C2H2-type zinc finger-containing protein): involved in, IEA
- rpb2 (RNA polymerase II core subunit): involved in, IEA
- snd1 (Staphylococcus nuclease domain-containing protein): involved in, IEA

Genes annotated directly: involved in, IBA (5):
agnE agnC agnA agnD agnB

Further genes annotated to more specific terms (15):
drnA-1, rrpA, rrpC, rrpB, DDB_G0267794, sid1, drnA-2, DDB_G0284153, DDB_G0278761, drnB, DDB_G0273673, DDB_G0274483, DDB_G0283719, DDB_G0269426, DDB_G0273237
